MAPK9
Homo sapiens, Harmonizome dataset Hub Proteins Protein-Protein Interactions

mitogen-activated protein kinase 9. The protein encoded by this gene is a member of the MAP kinase family. MAP kinases act as an integration point for multiple biochemical signals, and are involved in a wide variety of cellular processes such as proliferation, differentiation, transcription regulation and development. This kinase targets specific transcription factors, and thus mediates immediate-early gene expression in response to various cell stimuli. It is most closely related to MAPK8, both of which are involved in UV radiation induced apoptosis, thought to be related to the cytochrome c-mediated cell death pathway. This gene and MAPK8 are also known as c-Jun N-terminal kinases. This kinase blocks the ubiquitination of tumor suppressor p53, and thus it increases the stability of p53 in nonstressed cells. Studies of this gene's mouse counterpart suggest a key role in T-cell differentiation. Several alternatively spliced transcript variants encoding distinct isoforms have been reported. [provided by RefSeq, Sep 2008] (NCBI Entrez Gene Database, 5601)

Link: http://www.ncbi.nlm.nih.gov/gene/5601
Set type: hub protein
Association: protein-hub protein associations from aggregated protein-protein interaction data
Measurement: association by data aggregation

Genes (217):
ABLIM1, ACP5, ADAM17, ADCY9, ADD1, ADD2, AFF4, AMPH, APLP2, APP, ARHGAP12, ARHGEF6, ARID1A, ARRB2, ATF2, ATF7, BAZ1B, BCL10, BCL2, BCL2L1, BCL2L11, BICD2, CACNG2, CAMK2D, CASP3,
CCND1, CCNL1, CDC16, CDC20, CDC25C, CDC42, CDK11A, CDK13, CEP126, CEP44, CLMN, CNOT12, CRK, CRKL, CRMP1, CSNK2A1, CTNNB1, CTTN, CXADR, DBNL, DCX, DDX23, DNMT1, DUSP1, DUSP10,
DUSP14, DUSP16, DUSP19, DUSP2, DUSP3, DUSP4, DUSP5, DUSP6, DUSP7, DUSP8, DUSP9, EEF2K, EIF3G, ELK1, ELK3, EPS15L1, ETS2, FADD, FOS, FOSL2, FOXO4, GFPT1, GJA1, GRB2, GYS1,
H2AX, H3-3A, H3-3B, HCLS1, HDAC1, HDAC9, HMGA1, HSF1, HSPA1A, HSPA1B, HSPA1L, HSPA2, HSPA6, HSPA8, ID3, IFI16, IRF3, IRS1, IRS2, IRS4, ITSN1, JADE3, JDP2, JUN, JUNB,
JUND, KAT5, KCTD15, KIF22, LCK, LMNB1, MACF1, MALT1, MAP2K1, MAP2K2, MAP2K4, MAP2K7, MAP3K10, MAP4, MAP4K4, MAPK10, MAPK14, MAPK8, MAPK8IP1, MAPK8IP2, MAPK8IP3, MAPKAP1, MAPKAPK2, MAPKAPK5, MAPKBP1,
MAPT, MARK1, MARK2, MCL1, MCM2, MECOM, MYC, NDEL1, NES, NEUROD1, NFATC2, NFATC3, NFATC4, NFE2, NFIC, NUP210, PAK1IP1, PAK5, PCYT1B, PDX1, PLEC, PLEKHA6, PNISR, PPP1R1B, PRKCA,
PRKCB, PRKCE, PRKCQ, PRKD1, PRKDC, PSEN1, PSMA5, PTPN5, PTPN7, PTPRR, PURB, PWP1, RAC1, RAC2, RAC3, RAP1A, RAP1B, RAPGEF6, RAPH1, RARA, RARG, RB1, RBM14, RET, RFX1,
RPS3, RPS6KB1, RRN3, RSL1D1, RXRA, SEC24B, SF3B4, SH3BP5, SHC1, SLBP, SLC9A1, SMAD2, SMAD3, SPAG9, SPTBN1, SRCIN1, SRRM2, STAB2, STAT3, STAT4, STMN1, SYN1, SYN3, SYNPO, TAOK1,
TCF20, TFAP4, TMPO, TOB1, TP53, TPPP, TRAF2, USP24, USP6NL, WDR62, XPNPEP1, XPO7, XRN2, YWHAZ, ZBTB25, ZNF217, ZYX
